microRNA set: TMEM200A
Species: Homo sapiens
Database: miEAA, miRTarBase mature

microRNAs (2):
hsa-miR-215-5p hsa-miR-192-5p
